Compound: carnosol
Species: Homo sapiens
Database: DSigDB
Evidence: PubChem bioassay activity

Targets (13):
- EHMT2 (euchromatic histone lysine methyltransferase 2): Potency 0.8913 uM
- GAPDH (glyceraldehyde-3-phosphate dehydrogenase)
- GSTO1 (glutathione S-transferase omega 1)
- MRGPRX1 (MAS related GPR family member X1)
- NR2E3 (nuclear receptor subfamily 2 group E member 3): IC50 2.594 uM
- PAFAH1B2 (platelet activating factor acetylhydrolase 1b catalytic subunit 2)
- PAFAH2 (platelet activating factor acetylhydrolase 2)
- PLA2G7 (phospholipase A2 group VII)
- PLK1 (polo like kinase 1): Potency 6.7016 uM
- PPP1CA (protein phosphatase 1 catalytic subunit alpha)
- PRMT1 (protein arginine methyltransferase 1)
- SMAD3 (SMAD family member 3): Potency 12.5893 uM
- TDP1 (tyrosyl-DNA phosphodiesterase 1): Potency 5.1735 uM; Potency 8.1995 uM
